Set: Cerebral palsy spastic hemiplegic
Species: Homo sapiens
Database: Enrichr library Rare Diseases GeneRIF Gene Lists
Set type: genes associated with a disease
Resource: https://www.ncbi.nlm.nih.gov/gene/about-generif

Genes (26):
ADD1 ADRB2 ALOX5AP ANXA5 CBS CXCL8 F2 F5 F7 FGB IL4 IL6 LTA MBL2 MTHFR MYH1 NOS2 NOS3 PDE4D PLAT PROCR SERPINB2 SERPINE1 TFPI THBD
TLR4
